# Carfilzomib

Organism: Homo sapiens
Source: DSigDB
Evidence: ChEMBL activity

Targets (19):
- PSMA1 (proteasome 20S subunit alpha 1)
- PSMA2 (proteasome 20S subunit alpha 2)
- PSMA3 (proteasome 20S subunit alpha 3)
- PSMA4 (proteasome 20S subunit alpha 4)
- PSMA5 (proteasome 20S subunit alpha 5)
- PSMA6 (proteasome 20S subunit alpha 6)
- PSMA7 (proteasome 20S subunit alpha 7)
- PSMA8 (proteasome 20S subunit alpha 8)
- PSMB1 (proteasome 20S subunit beta 1)
- PSMB10 (proteasome 20S subunit beta 10)
- PSMB11 (proteasome subunit beta 11)
- PSMB2 (proteasome 20S subunit beta 2)
- PSMB3 (proteasome 20S subunit beta 3)
- PSMB4 (proteasome 20S subunit beta 4)
- PSMB5 (proteasome 20S subunit beta 5)
- PSMB6 (proteasome 20S subunit beta 6)
- PSMB7 (proteasome 20S subunit beta 7)
- PSMB8 (proteasome 20S subunit beta 8)
- PSMB9 (proteasome 20S subunit beta 9)
